# TET3 (tet methylcytosine dioxygenase 3)

Organism: Homo sapiens
Source: ChEA3 tissue library, skin
Content: genes co-expressed with the factor in samples of this tissue

Co-expressed genes (300):
BCL11B, HIPK1, MPP7, AFF1, TPRG1, GRHL2, SH3BP2, DLG2, FAM135A, P2RY1, ETV3, PIK3C2B, EPPK1, TIAM1, GAN, OTUD7A, NEBL, AADACL2, RMND5A, CLEC2A, KMT2E, CD1A, GRIP1, MAF, RORA,
ZNF273, ID4, TANC1, PPM1L, BCL11A, HAL, BPIFC, FGFR2, PLEKHA1, CTNNBIP1, ABLIM1, AFTPH, KLF5, PDCD4, SIAH1, NMNAT3, AXIN2, ARAP2, NIPAL1, FBXW7, MAP3K1, UBE4B, PPP4R3A, GCH1, CLINT1,
NAB1, AC025335.1, EGR3, SLC28A3, MBTD1, KIF21A, BCL6, ENDOU, SH3RF2, DLG5, RAB3D, GATM, BTC, TNFRSF19, SPRY1, PCF11, DOCK9, P2RY14, CPEB2, CLCN3, KRT77, LRRC1, H3-3A, PCMTD1, KLF8,
GATA3, PERP, LRATD1, CD1E, ITM2B, VPS36, BRWD3, YTHDC1, CLDN8, MAFB, NCCRP1, RAB6A, HLF, AQP3, GLCCI1, PDZD2, OTUD1, RNF149, BMP7, CD9, SLC15A1, AUTS2, NECTIN4, ARHGEF35, ATAD2B,
RAB14, PLA2G4D, PPP1R14C, GLTP, NPY1R, PANK1, PLEKHF2, MAP4K5, LSM14A, PROM2, CLPX, MKRN1, YPEL2, LRRC8B, MAL2, RP11-569G9.7, SLC22A3, XK, NFIB, HECA, GPBP1L1, STK24, KDM2B, TFAP2C, NAP1L2,
EGLN1, HOMER2, KLF3, TTC22, CPEB3, LDLRAD3, FOSL2, KLRF2, DSG1, CLIP1, TUFT1, SLC19A2, ZBTB43, CH507-9B2.9, PARD6G, L3MBTL4, LCE5A, ANKRD46, FOXQ1, MYB, CCDC6, ANO1, RTN1, TMPRSS11GP, ZNF711,
PPM1B, CA13, ZBTB18, MFSD6, PPP1R2, YTHDC2, CNTNAP3B, SRSF2, GJA1, SLC22A5, SH3D19, GIPC2, RAB10, PHYHIPL, ARL5A, RP11-35D5.4, DAPL1, TAF1, MPZL3, ELOVL7, CLEC5A, RETREG1, N4BP2L1, VANGL2, C11orf71,
NCOA2, EXPH5, HYCC2, MRTFB, LONRF1, FOXN3, TSPAN13, ITPRID2, LGALSL, ZC2HC1A, REST, ELMOD1, IQANK1, ZC3H11A, PTGER3, SHTN1, RERGL, SLC49A4, KLF11, LRIG2, HOOK3, ZNRF2, TMEM65, FEM1B, CCDC152,
IL33, TNFRSF13C, SERPINB13, HOPX, OARD1, RP11-452N17.1, SMARCA2, XCR1, PREPL, USP6, CREBBP, GLB1L3, NPTN, AC005351.1, CSF2RB, POLR2M, SRRM1, IL20RA, TULP4, TJP1, CDC37L1, TRIT1, CCL14, TMEM168, TRA2A,
SS18L1, SASH1, NMU, LY75, JMY, SPOPL, RAB1A, RELCH, DAAM1, ZFAND6, MYLK4, PRRG4, UVSSA, REEP1, YTHDF1, C5orf46, IPMK, PCDHB4, FHIP1A, SLC16A10, UNC93A, FAM13C, BTBD16, CHP2, MYO6,
GNAI1, LRIT2, DSC3, ALG13, ARID1B, MSL2, HOOK1, TET2, FOXO1, KIF13A, SULT1E1, KLK1, WNT16, TUSC1, CMIP, MRFAP1L1, LRP4, CCL15-CCL14, SLC9C1, ANGPTL5, EMP2, CDC42SE2, GALNT1, DDI2, PCYT1A,
NDFIP2, RAB11FIP1, RALA, YTHDF2, PHF10, RCOR3, FAM153A, ATP7A, GSDMA, PGAP1, CLDND1, FAM153B, SIPA1L3, CYP26B1, MUC15, MTHFD2L, NPNT, TIFA, UBN2, APCDD1, RALYL, SPAG16, HEATR5B, CNOT6, RAB11A
